# BAK complex

Organism: Mus musculus
Source: Gene Ontology annotations
Aspect: cellular component
Evidence codes: IDA direct assay; IEA electronic annotation; IPI physical interaction; ISO sequence orthology

An oligomeric protein complex consisting of BAK, a member of the Bcl-2 family of anti- and proapoptotic regulators.

Genes annotated directly (2):
- Bak1 (BCL2-antagonist/killer 1): part of, IDA PMID:10950869; IPI PMID:27488021; IEA; ISO
- Bax (BCL2-associated X protein): part of, IEA; ISO

Identifier: GO:0097145
Parent terms: is a Bcl-2 family protein complex
